Gene set: B30.2/SPRY domain
Species: Homo sapiens
Database: Harmonizome dataset InterPro Predicted Protein Domain Annotations
Link: https://www.ebi.ac.uk/interpro/entry/IPR001870
Set type: protein domain
Association: protein-protein domain associations by sequence similarity to domain signatures
Measurement: association by computational motif search

Genes (92):
- ASH2L (ASH2 like, histone lysine methyltransferase complex subunit)
- BSPRY (B-box and SPRY domain containing)
- BTN1A1 (butyrophilin subfamily 1 member A1)
- BTN2A1 (butyrophilin subfamily 2 member A1)
- BTN2A2 (butyrophilin subfamily 2 member A2)
- BTN3A1 (butyrophilin subfamily 3 member A1)
- BTN3A3 (butyrophilin subfamily 3 member A3)
- BTNL3 (butyrophilin like 3)
- BTNL8 (butyrophilin like 8)
- BTNL9 (butyrophilin like 9)
- CMYA5 (cardiomyopathy associated 5)
- DDX1 (DEAD-box helicase 1)
- ERMAP (erythroblast membrane associated protein (Scianna blood group))
- FBXO45 (F-box protein 45)
- FSD1 (fibronectin type III and SPRY domain containing 1)
- FSD1L (fibronectin type III and SPRY domain containing 1 like)
- FSD2 (fibronectin type III and SPRY domain containing 2)
- HERC1 (HECT and RLD domain containing E3 ubiquitin protein ligase family member 1)
- HNRNPU (heterogeneous nuclear ribonucleoprotein U)
- HNRNPUL1 (heterogeneous nuclear ribonucleoprotein U like 1)
- HNRNPUL2 (heterogeneous nuclear ribonucleoprotein U like 2)
- LOC101930235
- MEFV (MEFV innate immunity regulator, pyrin)
- MID1 (midline 1)
- MID2 (midline 2)
- RANBP10 (RAN binding protein 10)
- RANBP9 (RAN binding protein 9)
- RFPL1 (ret finger protein like 1)
- RFPL2 (ret finger protein like 2)
- RFPL3 (ret finger protein like 3)
- RFPL4A (ret finger protein like 4A)
- RFPL4AL1 (ret finger protein like 4A like 1)
- RFPL4B (ret finger protein like 4B)
- RNF123 (ring finger protein 123)
- RNF135 (ring finger protein 135)
- RNF39 (ring finger protein 39)
- RSPRY1 (ring finger and SPRY domain containing 1)
- RYR1 (ryanodine receptor 1)
- RYR2 (ryanodine receptor 2)
- RYR3 (ryanodine receptor 3)
- SPRYD3 (SPRY domain containing 3)
- SPRYD4 (SPRY domain containing 4)
- SPRYD7 (SPRY domain containing 7)
- SPSB1 (splA/ryanodine receptor domain and SOCS box containing 1)
- SPSB2 (splA/ryanodine receptor domain and SOCS box containing 2)
- SPSB3 (splA/ryanodine receptor domain and SOCS box containing 3)
- SPSB4 (splA/ryanodine receptor domain and SOCS box containing 4)
- TRIM10 (tripartite motif containing 10)
- TRIM11 (tripartite motif containing 11)
- TRIM14 (tripartite motif containing 14)
- TRIM15 (tripartite motif containing 15)
- TRIM16 (tripartite motif containing 16)
- TRIM16L (tripartite motif containing 16 like (pseudogene))
- TRIM17 (tripartite motif containing 17)
- TRIM21 (tripartite motif containing 21)
- TRIM22 (tripartite motif containing 22)
- TRIM25 (tripartite motif containing 25)
- TRIM26 (tripartite motif containing 26)
- TRIM27 (tripartite motif containing 27)
- TRIM34 (tripartite motif containing 34)
- TRIM35 (tripartite motif containing 35)
- TRIM36 (tripartite motif containing 36)
- TRIM38 (tripartite motif containing 38)
- TRIM39 (tripartite motif containing 39)
- TRIM4 (tripartite motif containing 4)
- TRIM41 (tripartite motif containing 41)
- TRIM43 (tripartite motif containing 43)
- TRIM43B (tripartite motif containing 43B)
- TRIM46 (tripartite motif containing 46)
- TRIM47 (tripartite motif containing 47)
- TRIM49 (tripartite motif containing 49)
- TRIM49B (tripartite motif containing 49B)
- TRIM49C (tripartite motif containing 49C)
- TRIM5 (tripartite motif containing 5)
- TRIM50 (tripartite motif containing 50)
- TRIM51 (tripartite motif-containing 51)
- TRIM58 (tripartite motif containing 58)
- TRIM6 (tripartite motif containing 6)
- TRIM60 (tripartite motif containing 60)
- TRIM62 (tripartite motif containing 62)
- TRIM64 (tripartite motif containing 64)
- TRIM64B (tripartite motif containing 64B)
- TRIM65 (tripartite motif containing 65)
- TRIM67 (tripartite motif containing 67)
- TRIM68 (tripartite motif containing 68)
- TRIM69 (tripartite motif containing 69)
- TRIM7 (tripartite motif containing 7)
- TRIM72 (tripartite motif containing 72)
- TRIM77 (tripartite motif containing 77)
- TRIM9 (tripartite motif containing 9)
- TRIML1 (tripartite motif family like 1)
- TRIML2 (tripartite motif family like 2)
